microRNA set: LINC00665
Species: Homo sapiens
Database: miEAA, NPInter mature

microRNAs (31):
hsa-miR-1224-3p, hsa-miR-129-5p, hsa-miR-130a-3p, hsa-miR-132-3p, hsa-miR-138-2-3p, hsa-miR-142-3p, hsa-miR-143-3p, hsa-miR-149-3p, hsa-miR-182-3p, hsa-miR-185-3p, hsa-miR-204-3p, hsa-miR-211-3p, hsa-miR-212-5p, hsa-miR-219a-5p, hsa-miR-299-3p, hsa-miR-3064-3p, hsa-miR-323a-3p, hsa-miR-335-3p, hsa-miR-342-3p, hsa-miR-377-3p, hsa-miR-384, hsa-miR-4306, hsa-miR-431-5p, hsa-miR-4644, hsa-miR-4770,
hsa-miR-4782-5p, hsa-miR-491-3p, hsa-miR-5590-3p, hsa-miR-6088, hsa-miR-6504-3p, hsa-miR-6884-5p
